# nausea and vomiting

Organism: Homo sapiens
Source: Harmonizome dataset HPO Gene-Disease Associations
Set type: phenotype
Association: gene-phenotype associations by mapping disease genes to disease phenotypes
Measurement: association by data aggregation

Genes (204):
ACADM, ACADVL, ACAT1, ACP2, ACSF3, ACTG2, AIMP1, ALAD, ALDOB, ALG11, ALG3, ALPL, AQP2, ARG1, ASL, ASS1, ATP6V0A4, ATP7A, ATRX, AVP, AVPR2, BAZ1B, BCKDHA, BCKDHB, BIRC3,
BMPR1A, BOLA3, BRAF, BRCA1, BTD, C4A, CAV1, CCN2, CCR6, CLIP2, CPOX, CPS1, CPT2, CTLA4, CTNS, CYP11B2, CYP24A1, D2HGDH, DBT, DGAT1, DGUOK, DHCR7, DNASE1L3, ECE1, EDN3,
EDNRA, EDNRB, ELN, ELP1, EPCAM, ETFA, ETFB, ETFDH, EWSR1, F12, FLNA, FOXP1, FOXRED1, FSHR, GALC, GALE, GALT, GATA2, GCDH, GDNF, GK, GLA, GTF2I, GTF2IRD1, HLA-B,
HLA-DPB1, HLA-DRB1, HLCS, HMBS, HPRT1, IL10, IL12RB2, IL23R, IRF5, IVD, KCNJ1, KCNQ2, KCNQ3, KIAA0319L, KIT, KRAS, L1CAM, LIMK1, LIPA, LPL, LRRFIP2, MALT1, MCCC1, MEFV, MGME1,
MLH1, MLH3, MLYCD, MMAA, MMAB, MMUT, MPI, MPV17, MSH2, MSH6, MT-CO1, MT-CO2, MT-CO3, MT-ND1, MT-ND4, MT-ND5, MT-ND6, MT-TF, MT-TH, MT-TL1, MT-TQ, MT-TS1, MT-TS2, MT-TW, MVK,
NAGS, NDUFA1, NDUFA11, NDUFAF1, NDUFAF2, NDUFAF3, NDUFAF4, NDUFAF5, NDUFB3, NDUFB9, NDUFS1, NDUFS2, NDUFS3, NDUFS4, NDUFS6, NDUFV1, NDUFV2, NEUROG3, NLRP3, NOD2, NR3C2, NRTN, NUBPL, OPLAH, OTC,
OXCT1, PAH, PCCA, PCCB, PDGFRA, PIK3CA, PMM2, PMS1, PMS2, POLG, PPOX, PRRT2, PRTN3, PTEN, PTPN22, RAB27A, RECQL4, RET, RFC2, RHBDF2, SAR1B, SCN2A, SCNN1A, SCNN1B, SCNN1G,
SDHA, SDHB, SDHC, SERPING1, SHANK3, SLC12A1, SLC22A5, SLC25A15, SLC46A1, SLC6A8, SLC7A7, SMARCB1, SMPD1, ST3GAL5, STAT4, STK11, TBL2, TCN2, TGFBR2, TLR4, TNF, TNFRSF1A, TNXB, TRMU, TYMP,
VHL, VPS13A, WT1, ZEB2

Link: http://compbio.charite.de/hpoweb/showterm?id=HP:0002017
